# abscisic acid catabolic process

Organism: Arabidopsis thaliana
Source: Gene Ontology annotations
Aspect: biological process
Evidence codes: IEA electronic annotation; IMP mutant phenotype; TAS traceable author statement

The chemical reactions and pathways resulting in the breakdown of abscisic acid, 5-(1-hydroxy-2,6,6,trimethyl-4-oxocyclohex-2-en-1-y1)-3-methylpenta-2,4-dienoic acid.

Genes annotated directly (7):
- AT5G11240 (transducin family protein / WD-40 repeat family protein): acts upstream of or within, IMP PMID:27443795
- CYP707A1 (cytochrome P450, family 707, subfamily A, polypeptide 1): involved in, IEA
- CYP707A2 (cytochrome P450, family 707, subfamily A, polypeptide 2): involved in, IEA
- CYP707A3 (cytochrome P450, family 707, subfamily A, polypeptide 3): acts upstream of or within, TAS PMID:16623881 | involved in, IEA
- CYP707A4 (cytochrome P450, family 707, subfamily A, polypeptide 4): involved in, IEA
- REF6 (relative of early flowering 6): acts upstream of positive effect, IMP PMID:33037128
- UGT71B6 (UDP-glucosyl transferase 71B6): acts upstream of or within, TAS PMID:16083885

Identifier: GO:0046345
Synonyms: abscisic acid breakdown; abscisic acid catabolism; abscisic acid degradation
Parent terms: is a abscisic acid metabolic process; is a sesquiterpenoid catabolic process; is a apocarotenoid catabolic process; is a alcohol catabolic process; is a monocarboxylic acid catabolic process; is a olefinic compound catabolic process
